# mir-6644

Organism: Gallus gallus
Source: miEAA, miRBase Family precursor

microRNAs (2):
gga-mir-6644-1, gga-mir-6644-2
